Organism: Sus scrofa
Source: Gene Ontology annotations
Aspect: biological process
Evidence codes: IEA electronic annotation

Genes annotated directly (1):
- PLEK2 (pleckstrin 2): involved in, IEA

Further genes annotated to more specific terms (68):
EPS8, BRK1, CYFIP1, DOCK11, RABL3, ARHGAP35, AKIRIN1, MARK4, CEP120, RBX1, CUL3, TMEM216, CDC42EP1, EPS8L1, CSF2, MYO3B, CDC42EP4, RAC2, CCP110, PLCE1, RAPGEF6, F2RL1, SEPTIN7, CROCC, STK26,
ARAP1, WNT1, MSTN, RAP2A, MNS1, RALA, RAB11FIP3, HAP1, CDC42EP2, SEPTIN9, CDC42EP5, P2RX7, IL5, CDC42, KCTD10, PLEKHM1, CCDC88A, NEURL1, FUZ, RHOA, CDC42EP3, TNIK, TWF2, NCKAP1, WRAP73,
TNF, PIK3R1, WASF2, EPS8L2, ZMYND10, CEP135, MIEN1, ARPC2, C1H15orf62, TAPT1, PPP1R35, IFT20, TSLIG3A, PALM, SAXO1, AVIL, NRP1, RAPGEF2

GO term: positive regulation of plasma membrane bounded cell projection assembly
Any process that activates or increases the frequency, rate or extent of plasma membrane bounded cell projection assembly.
Identifier: GO:0120034
Parent terms: is a positive regulation of cell projection organization; is a positive regulation of cellular component biogenesis; is a regulation of plasma membrane bounded cell projection assembly
Regulates: positively regulates plasma membrane bounded cell projection assembly
Child terms with annotated genes: positive regulation of lamellipodium assembly (14); positive regulation of pseudopodium assembly (8); positive regulation of cilium assembly (24); positive regulation of filopodium assembly (10); positive regulation of podosome assembly (4); positive regulation of ruffle assembly (5); positive regulation of microvillus assembly (5); positive regulation of bleb assembly (1)
